Organism: Mus musculus
Source: CellMarker 2.0
Tissue: Fetal kidney
Condition: normal

Marker genes (7):
- Podxl (podocalyxin-like): experiment (PMID 30789893)
- Nphs2 (nephrosis 2, podocin): experiment (PMID 30789893)
- Cited2 (Cbp/p300-interacting transactivator, with Glu/Asp-rich carboxy-terminal domain, 2): experiment (PMID 30789893)
- Ptpro (protein tyrosine phosphatase receptor type O): experiment (PMID 30789893)
- Tgfbr3 (transforming growth factor, beta receptor III): experiment (PMID 30789893)
- Nphs1 (nephrosis 1, nephrin): experiment (PMID 30789893)
- Clic5 (chloride intracellular channel 5): experiment (PMID 30789893)

Cell type: Podocyte, Fetal kidney
Cell Ontology: CL:0000653
Papers: Single-cell transcriptomics reveals gene expression dynamics of human fetal kidney development. PLoS biology 2019 (PMID 30789893)
